Organism: Homo sapiens
Source: DoRothEA, low-confidence levels D and E
Confidence scale: A (highest, curated) to E (lowest, predicted from motifs or co-expression)

Confidence E, positive mode of regulation (303):
SLC22A7, GP2, STAR, TM4SF20, PGC, F9, G6PC1, CDHR2, ATOH1, ADGRG7, CLRN3, TMEM270, UGT2B7, TPRN, OIT3, SERPINB3, FGB, PGA5, PRSS2, SPRR2D, ZNRF4, ACY3, PRSS1, HAMP, AMBP,
CPB2, SMCP, GSTA2, ARL14, NR5A1, CDH17, BPIFB2, MAT1A, SPACA1, CLCA4, PADI1, TDO2, PGK2, SPATA16, EFNA3, FGL1, MYBPC1, PADI3, GPA33, GARIN3, MYO1A, AFM, SPRR1A, CLCA1, CTRB1,
SLC13A2, LYPD8, SAA1, CYP2C8, BAAT, APOC3, INS, B3GALT5, ORM1, ABCG8, ADH7, UGT2A3, SERPINA1, KRT6A, CYP2B6, CTSE, APOH, HSD3B2, SERPINA11, SAA2, HABP2, APOA4, CA7, ACTL9, FOXA2,
SPACA4, SERPINB4, CABS1, PGA3, AKR1D1, DEFB119, LIPF, REG3A, AKAP4, KRT6C, FOXA3, SLC27A2, SERTM2, C8A, CPA2, IL36A, C9, FABP2, APCS, MUC5AC, SLC6A19, DMRTB1, LBP, AGXT2, TM4SF5,
BPIFA3, IL32, CFHR5, NR0B2, GTSF1L, GUCA2A, GPX2, PRAP1, GDA, CYP11B1, KRT33A, APOF, XDH, HP, MUC12, TNP1, SERPINA6, SPRR2A, SPRR2F, ACTL7A, PRM2, DEFA6, ACP3, CYP4F2, KRT4,
GKN1, HPX, AHSG, MS4A12, TAT, CD5L, SYT8, CYP4F3, SPPL2C, HMGCS2, EHF, ADAD1, SLC17A4, AOC1, CRISP3, CETN1, ANKS4B, AGXT, SERPINA4, SCIN, UGT2B10, THPO, KLK2, PAH, UGT2B15,
ATP4B, MS4A8, CPB1, MOGAT2, AADAC, CBLIF, HNF4A, MBL2, VIL1, CELA3B, LELP1, TMPRSS11E, SERPINB13, ACTRT2, OLFM4, DEFB123, F2, ALPI, ODF1, TGM3, MEP1B, PRODH2, CYP11B2, CDX2, TMPRSS11B,
KIF2B, SPINK1, TM6SF2, ORM2, PRSS3, FSHB, AMY2A, CEACAM5, CDHR5, HRG, RHCG, CPN2, NHERF1, PI3, BNIP5, CYP3A4, PRR30, TMEM92, ACSM2A, UGT2B17, BOD1L2, NR1I2, TPD52L3, SLC26A3, SULT2A1,
VTN, ZG16, B3GNT3, FGG, SLCO1B1, C8B, FGA, ALDOB, PRL, UGT2B4, SLC2A2, KLK3, PRM1, IGFBP1, SLC10A2, TRIM15, GC, GCG, CPA1, PIGR, KRT20, KRT13, SERPINA7, KRT8, MUC13,
CLPS, NR1H4, ADAM30, LYPD4, SPMIP9, FXYD3, DUSP23, REG1B, ISX, HNF1B, UGT3A1, CTRB2, HNF4G, APOA1, SPRR1B, SPZ1, KRT82, CYP2C9, CRNN, PGLYRP2, SMIM24, SLC25A47, SERPINC1, TMEM150B, ADAM2,
SPRR3, SSTR3, PHGR1, FABP1, SPATA3, BEST2, PLEKHG6, C4BPA, ALB, TASL, DEFA5, CELA3A, ITIH1, OTOP2, A1CF, C16orf82, FUT6, SULT1B1, TFF1, FPR2, CGN, TGM4, CRP, MUC21, GUCA2B,
KNG1, MUC17, SYCN, HAO1, REG1A, REG4, RPL10L, PLA2G1B, CPN1, DHRS2, COL17A1, CEACAM7, ATP4A, MEP1A, EPS8L3, AGR3, SLC5A1, UBQLN3, TMIGD1, APOA5, PNLIP, TM4SF4, APOA2, SI, DMRTC2,
ENTPD8, REG3G, GSTA1

Transcription factor: CREB3L3 (cAMP responsive element binding protein 3 like 3)
